Organism: Schizosaccharomyces pombe
Source: PomBase single-locus phenotype annotations

Genes whose perturbation gives this phenotype (1):
- vma3 (V-type ATPase V0 subunit c (proteolipid subunit)): vma3delta (deletion, microscopy) PMID:23521895

Phenotype: abnormal vacuole
A physical cellular phenotype in which the number, distribution, or morphology of all or part of the vacuole(s) is abnormal.
Identifier: FYPO:0002794
Synonyms: abnormal vacuole physical object quality; abnormal vacuoles
Parent terms: is a abnormal cellular physical quality phenotype
